Organism: Gallus gallus
Source: Gene Ontology annotations
Aspect: cellular component
Evidence codes: IEA electronic annotation

Genes annotated directly: part of, IEA (4):
MATN1, MATN2, MATN3, MATN4

GO term: matrilin complex
A cartilage extracellular matrix complex that mediates interactions between major components of the extracellular matrix such as collagens and proteoglycans and contributes to their fibrillar network. Exists as an obligate homotrimer.
Identifier: GO:0120216
Parent terms: is a extracellular protein-containing complex; part of non-collagenous component of interstitial matrix
